PMC3165102__F1
Homo sapiens, Harmonizome dataset PFOCR Pathway Figure Associations 2024

TGFB/SMAD/GLI2 signaling axis in cancer progression and metastasis (Pathway Figure Optical Character Recognition, )

Study: PMC3165102
Link: https://pfocr.wikipathways.org/figures/PMC3165102__F1.html
Set type: pathway
Association: protein-pathway associations extracted from figures in published literature
Measurement: association by literature curation

Genes (10):
- CCND1 (cyclin D1)
- GLI1 (GLI family zinc finger 1)
- GLI2 (GLI family zinc finger 2)
- PTHLH (parathyroid hormone like hormone)
- SMAD3 (SMAD family member 3)
- SMAD4 (SMAD family member 4)
- SMO (smoothened, frizzled class receptor)
- SUFU (SUFU negative regulator of hedgehog signaling)
- TGFB2 (transforming growth factor beta 2)
- WNT5A (Wnt family member 5A)
